P4HTM (Homo sapiens): relations recorded in curated interaction databases

P4HTM interacts with ADAM30 (BioGRID) [PMID 33961781]; ADAMTS12 (BioGRID) [PMID 33961781]; AIFM1 (BioGRID) [PMID 33961781]; ALPP (BioGRID) [PMID 33961781]; CBLN4 (BioGRID) [PMID 33961781]; CD1D (BioGRID) [PMID 11257307]; CFC1 (BioGRID) [PMID 33961781]; DNAJB9 (BioGRID) [PMID 33961781]; DSCR9 (IntAct) [PMID 35914814]; F2RL1 (IntAct/BioGRID) [PMID 28298427]; FCGR3B (BioGRID) [PMID 33961781]; GGH (BioGRID) [PMID 33961781]; GLP1R (BioGRID) [PMID 23864651]; GPR37 (IntAct/BioGRID) [PMID 28298427]; GXYLT1 (BioGRID) [PMID 33961781]; HLA-G (BioGRID) [PMID 33961781]; HSD17B13 (BioGRID) [PMID 33961781]; IL5RA (BioGRID) [PMID 33961781]; LCOR (IntAct) [PMID 35914814]; LIPG (BioGRID) [PMID 33961781]; LPAR1 (BioGRID) [PMID 33961781]; LTB4R2 (IntAct/BioGRID) [PMID 28298427]; NCR3 (BioGRID) [PMID 33961781]; PDIA2 (BioGRID) [PMID 12485997]; PRG2 (BioGRID) [PMID 33961781].
P4HTM interacts with RHOU (BioGRID) [PMID 26598620]; RNF4 (BioGRID) [PMID 29180619]; SDF2L1 (BioGRID) [PMID 33961781]; SFTPC (BioGRID) [PMID 33961781]; TGOLN2 (BioGRID) [PMID 35696571]; TM2D3 (BioGRID) [PMID 33961781]; TMEM106A (BioGRID) [PMID 33961781]; TMEM106B (BioGRID) [PMID 33545068]; TRIM67 (BioGRID) [PMID 36215168]; UBC (BioGRID) [PMID 23314748].